Factor: ESR1 (estrogen receptor 1) (part 13 of 19)
Species: Homo sapiens
Database: GTRD 20.06
Method: at least one ChIP-seq meta-cluster of the factor in the promoter, -1000 to +100 bp from the transcription start site

Bound genes, continued:
TMEM72 JMJD6 TRIR ENSG00000215467 ENSG00000250760 GTF2IRD1 RNU4-9P AC254629.1 ENSG00000249738 KY RNU6-769P DUSP18 LSM12 RNU6-218P DHX30 SNORA14A ENSG00000267239 MIR4455 GTF2IRD1P1 RNU7-27P KDM4E ENSG00000235262 ELF1 EIF5A MIR4268
MT-TD NFE4 AC026979.1 FLG2 LINC01609 YARS1 CCDC185 LINC00667 ENSG00000261431 MFRP AC145285.6 DCT MIR153-2 AC104051.1 RADX MIR4309 RBM27-POU4F3 AC026401.3 SNAI3-AS1 ENSG00000237423 RPL17P39 ENSG00000223427 ENSG00000226986 ENSG00000226961 EIF4E2
BLOC1S5-TXNDC5 S100A4 KRT8P49 HOXC12 SERINC2 ADM TAX1BP1-AS1 ENSG00000276949 OR11G2 AC064805.1 BMF ITM2B SYNGR1 ITIH4 B3GALT4 ENSG00000231480 BSDC1 ENSG00000264179 TNFRSF6B BEND2 AC103702.1 OR5T1 PDZD9 ENSG00000270243 ENSG00000272660
ENSG00000233963 LOC105372187 ENSG00000202093 TRIM31 HSPA1A LCE2B ENSG00000259925 SLC5A3 SNORA60 NOBOX RPRML RPL10P15 ENSG00000268595 JMJD7 ENSG00000241767 ENSG00000260860 MMADHC-DT ENSG00000259720 LRRC37A3 EMP1 ENSG00000224187 SNORA15B-1 ENSG00000236442 DIDO1 PPIAP44
BCAS4 ENSG00000266728 LOC124900428 LOC105374409 EMC1 SAXO4 EEF1A1P10 RNU6-1115P NUDT19P6 ENSG00000236056 LOC124900452 BX005019.1 MIR8485 AC079584.1 ZNF232 RN7SL181P RNU1-32P TIMM8A GNA12 ENSG00000258963 PNPLA5 LINC02115 ENSG00000226783 ENSG00000222397 ENSG00000250923
ADGRV1 RNU6-1338P TRAJ5 CLCN5 AC116616.1 ENSG00000237603 CYP2C58P RNU6-1161P APELA MIR154 GAGE13 ENSG00000259416 PPP4R3B ENSG00000253924 AC132217.1 BNC1 ENSG00000251137 LOC100506474 RN7SL827P GOLGA7B C20orf204 ENSG00000235129 REC8 LSM14A SCARNA16
LRATD1 ENSG00000223421 ENSG00000229303 RNA5SP168 ENSG00000237121 AC106052.1 ENSG00000278982 ENSG00000242536 ENSG00000279410 ENSG00000229068 RN7SKP91 ENSG00000276664 FAM86HP RPS18P8 SCN1B ZNF727 AP001599.1 ENSG00000282199 AC023403.1 AL445649.1 IGFL1 ENSG00000259628 ATP1A2 RNU6-137P AP001610.3
OR10G2 TSNAX DTNB MAP2K7 EFCAB11 RPL7P33 RDH11 WFDC21P LINC00838 RPL10AP2 AC010531.3 PBDC1 ENSG00000234890 HNRNPH2 SPATA13 SLC16A13 TAP2 LINC02706 ENSG00000226701 MRPL34 ENSG00000254151 KLF5 ENSG00000243058 AC119396.1 FMO7P
ENSG00000243016 SLC5A5 ENSG00000268070 AAMDC ENSG00000256464 ENSG00000278040 ENSG00000256045 AC087301.1 TNK1 ELOBP1 DNAAF10 AC130371.2 ID1 ENSG00000270705 CACNA2D2 WRN RNU6-575P ENSG00000283202 SDK2 MAN1A1 PPP1R1AP1 ATXN7L3-AS1 HOXA10-AS COL4A6 SRARP
MUC1 H2AC17 BMAL2 NAMPT PDZD11 INO80B-WBP1 BMP2K-DT PSMD6 ENSG00000225112 LOC101927727 ENO2 MMP23B TMEM158 RDH16 PLEKHB1 AL391069.3 RAMP1 C1GALT1P3 OR4K14 AC063919.1 ATG10 ENSG00000229241 PRH1-PRR4 ENSG00000279883 H3P42
PLCD1 RNA5SP86 ENSG00000233872 Z85994.1 TSNAX-DISC1 ENSG00000218772 RPS29P32 SELP AL136309.4 KRTAP10-2 MYO1B ENSG00000211643 TLE1-DT AC068025.2 ENSG00000277914 LINC01745 Z99755.2 RPS7 ATP6V1H CFAP141 LINC01565 LINC01072 MMP17 DKK3 AC131971.1
HSCB GJB1 ENSG00000237970 ANKDD1A SLC2A6 MAP2K3 SNORD115-28 ADAM5 WDR47 AL512347.1 RNA5SP502 AC079612.2 ZKSCAN8 ENSG00000224155 LOC105371597 EI24P6 CST4 ENSG00000229928 ARNT2-AS3 AC012355.1 ENSG00000228446 KPNA5 ENSG00000258608 AP001266.2 AL135786.2
SPEM3 MTCO1P48 CD40LG VPS13A DGKA ENSG00000234025 PDLIM1P3 UBR5 MIR3622B LOC124904441 ENSG00000248645 RNU6-932P SAMD4A ENSG00000176857 CCDC121 FBXO39 SEPTIN7 ZBTB4 FAM180B CCDC60 AC020656.2 LINC02200 KRTAP29-1 AC026495.1 MIR449B
ENSG00000229530 AC010530.1 POR ENSG00000226945 RPS29P31 AC022558.1 LOC124902537 AC068792.1 ENSG00000123447 HOXB9 LOC105377603 PMP22 PTPRH PEX2 LINC02009 ENSG00000280017 RALGAPA1P1 ABHD16B SNORD115-16 AL136115.1 ENSG00000270604 RN7SL22P ENSG00000213150 RPL36AP26 RN7SL750P
HLA-DOB RN7SL698P RNU7-102P ENSG00000271477 ADGRA1 AL353689.2 AC007656.1 LINC02681 AL031772.1 RPL36P12 DRD3 NTAN1P1 LINC00358 AL118558.4 RNA5SP354 MYLK2 ENSG00000225979 ZNF534 AC114760.2 VCAN AC016717.1 LINC00513 ENSG00000237940 ENSG00000260472 STK32B
TLK2 PTPRA RN7SKP101 LOC440180 GPBP1 RIOK3P1 RNF152 NOD1 ENSG00000251401 HOXB-AS3 DCTN4 FO704657.1 ENSG00000269028 ENSG00000196295 LOC124904687 ZNF594-DT LINC01550 RPL12P10 ENSG00000261595 MIR521-1 AC022509.4 AC073094.1 HCG20 PAK5 FAM169A
TAFA3 SMIM10 ENSG00000237945 CA9 H2AC7 ENSG00000279790 TOR1AIP2 AC107398.2 LINC01584 TRIM31-AS1 SMBD1P ENSG00000235312 IQCK-AS1 SIPA1L3 ENSG00000235237 RNU6-1191P DUSP29 ENSG00000283201 CBFA2T3 ENSG00000253755 ENSG00000235064 OR4A3P PPP1R7 AP006748.1 BNIP3P36
ENSG00000224448 SUPT16H WWOX-AS1 LY6D JMJD8 MIR181C KCNB2 CELA3B MIR1301 MORC3 RPS19P7 CIAO2B NDRG3 MTND2P17 AP006287.2 ENSG00000258381 SNORD116-16 DOK7 AC018695.6 MICAL2 KRT38 RNU6-381P ENSG00000268434 RBL1 MIR3167
ENSG00000275015 ENSG00000257687 TLR3 RNU7-81P AP001157.1 ENSG00000237426 NLGN1-AS1 TKT AC067960.1 AC007403.1 RNY4P9 ENSG00000254079 SMIM9 SLN ENSG00000241738 CLN3 AL596094.1 ENSG00000238166 ENSG00000220937 ENSG00000280309 PPIA RNFT1 AL049569.1 COL25A1-DT VGF
ENSG00000242990 LINC02015 ENSG00000260851 LOC100506405 RNU4-13P MIR527 RNU6-428P MEAK7 PSMB3P2 SMIM15 C6orf141 ENSG00000280222 PSMC3 LINC01561 LINC01562 PURPL GSTP1 ENSG00000261680 CSNK2A2IP IGHG2 ENSG00000279397 PSMA7 ENSG00000277035 GRK3-AS1 ENSG00000250905
LINC00492 LNCPOIR SIGLEC7 ENSG00000230634 RNA5SP477 NDC1 ENSG00000234338 DDX53 GPR62 CCNY OR52Z1 INTS8 ENSG00000255947 LINC01537 ENSG00000279487 SAXO6 SNORD117 LOC107984098 ENSG00000259493 ENSG00000229754 MIR495 ENSG00000233665 ANKRD28 PRPS1 AIP
ENSG00000279485 PTGDR PGM3 RNU6-969P ENSG00000249590 ENSG00000258581 AC130456.1 HSPD1 COL23A1 AC009656.1 IL37 AL139241.1 AC004000.1 MB ZSWIM4 WDR90 AC106037.2 ENSG00000229186 ENSG00000229365 RNA5SP122 DIP2C-AS1 ATP5MF SYNDIG1L ENSG00000218428 ENSG00000250602
INTS14 CRYGEP TRIM66 RNY4P16 LINC02862 LOXL4 NDUFA8 CWF19L2 ENSG00000236862 TEX35 ENSG00000280412 RPL22 FFAR2 AC084024.3 AC104532.2 SHANK2-AS3 RNA5-8SP2 GHET1 AC063923.2 ENSG00000250340 KLF10 ENSG00000227962 XG MIR4676 ENSG00000234041
ENSG00000255517 ENSG00000270977 SCARNA22 PDZD2 LOC124900457 ENSG00000281331 SERGEF RNU7-35P ENSG00000225957 SRGAP2B MIR6509 AL096828.1 AL137060.3 TEKT2 AL049612.1 LINC01322 LOC124902629 LINC02395 ENSG00000226142 CA3 RUBCNL TNPO3 MCOLN2 LINC02693 RAB19
CSF3R ENSG00000265257 GSTA1 ANKRD18FP ENSG00000233537 ARL2BPP6 TASL SLC15A1 AL513285.1 ENSG00000251174 AC036222.2 TSLP DNAJC10 ENSG00000280494 SLC51B ENSG00000230914 MIR4508 RGS5 AL512785.1 C1QTNF3 ATF6B GSDMA OR1X5P ENSG00000230402 ZNF213
SIX3 PQBP1 DCAF4L1 EXOSC8P1 GPATCH8 TMSB4Y IGLV9-49 ANKRD65 GBP5 ENSG00000214869 LINC01013 SLC25A20 ENSG00000248755 DRG1 BTBD6 ENSG00000271977 AC099521.1 TENT5C PODN LOC100128906 OR7E110P PRSS57 LAMTOR3 OPTC ENTPD3
LAPTM4A CFAP53 FUT7 USP3-AS1 RPL17P2 CD28 TPSP1 ETV6 ENSG00000239881 ASCL5 PSMC1P9 GADD45GIP1 STX16 AC242988.1 ITPRID2 ENSG00000215864 AL022328.1 ORC6 ENSG00000270560 ENSG00000224117 NRN1L DTX2P1-UPK3BP1-PMS2P11 AC005086.2 PCNX2 ENSG00000235042
LOC105375747 CYP3A52P AC138057.1 ENSG00000258565 NEFH RASGEF1C ENSG00000215440 MIR7-3 MIR30C2 AL157414.1 FAM25A ENSG00000271581 AC022613.2 ZNF547 LINC01909 LOC101927572 PLAG1P1 RNA5SP109 LGALS7 WDR38 AC009093.2 PARN PPIAP27 AC010542.2 USH1G
ENSG00000260411 REEP3 LOC124902013 AP003969.1 MTND4P28 SPINDOC MTOR-AS1 ENSG00000250315 RNU6-755P RN7SL414P ENSG00000229161 ENSG00000226942 FKBP4P6 ARHGEF18 ZBTB22 TMA7 ENSG00000217135 C22orf31 LRRN3 RNU5A-1 ZSCAN1 DSTN SLC16A4 RPL13AP13 CDH9
KRTAP10-4 IFI35 ABCG8 TRAJ48 MTCO3P23 PI15 BEND7 ENSG00000224192 TSTD1 RNA5SP108 ENSG00000233403 AC137630.2 PPIP5K2 HACL2 TM4SF18-AS1 RAB22A AC124067.2 NOLC1P1 CNTNAP4 MIR6871 ARID2 LOC122539214 RNA5SP324 ENSG00000233268 MT-TI
RPS16P2 LY6G6F OR5G1P TBC1D3P6 ENSG00000238225 RANBP2 FAM204CP LINC02169 UCP2 VPS37A SLC25A34 PYCARD-AS1 ENSG00000229288 XRN2 AC093871.1 PGK1 RPL31P43 ENSG00000254183 RN7SKP261 ENSG00000213509 ENSG00000267533 BX255925.1 ENSG00000259066 FAM3D TOMM40P4
CCDC172 RASSF3 AP000487.2 AC125257.1 AC008759.2 LINC02018 CRTC3 PTRHD1 CLCN6 ERLEC1 CCNK ENSG00000227857 AC092143.2 EXPH5 GPD1 LINC02644 LOC124900496 ALOX15 GLS2 ABCF3 ENSG00000264874 ENSG00000267322 LINC02232 RN7SKP143 ENSG00000255265
AC018557.2 MAPKBP1 CDC37L1-DT ENSG00000224735 LOC124900270 MTRNR2L9 SUPT20H ENSG00000258983 RPL27AP5 FAM131B CDH20 AP003465.2 KIAA0319L KCNAB1-AS2 ENSG00000264860 CHIC1 OS9 PPP4R2P5 USP41P AC046130.1 SLC9A1 AC058791.1 ZNF518B TAS2R15P GLYATL1
ADAM11 USP4 ENSG00000237929 NDUFV3 AC067930.3 A3GALT2 SURF2 GGCTP1 MIR345 RNA5SP273 PGLYRP3 CYB5B SIAH1 PRKACB PKD1L1 B4GALNT2 AC133550.2 LOC124900449 ENSG00000283430 ENSG00000239453 SDF2L1 AP002439.1 RNU6-725P CPT1A ZNF334
AL139035.1 AC105415.1 ENSG00000280287 ENSG00000255606 AL355336.1 RPL13P8 HIKESHIP2 AC092376.2 ENSG00000235105 RNU6-30P LOC105369736 PTPN18 ENSG00000223514 CAV2 SOCS2-AS1 DDRGK1 ENSG00000246283 AC093810.1 CCNA2 MIR5089 LINC02380 ENSG00000231923 AC051619.6 RNU6-235P MIR4779
SLC17A2 OR14A16 HPS4 SLFNL1 AC008700.1 ENSG00000255313 SARS1 LINC01790 AC012506.1 ENSG00000223402 ENSG00000224415 NQO1 ENSG00000218725 RNU6-794P SNORA28 LY6G6C PEDS1 LOC105376944 AL138759.1 RNU6-1303P NDUFV2 PPARG REEP4 AL162726.1 ENSG00000234588
MIR548AG1 ENSG00000258952 ENSG00000232175 ENSG00000251670 PDK4 STAC2 AC011525.1 GJA3 RNPC3P1 ENSG00000178082 ENSG00000235072 ENSG00000251489 ENSG00000229217 KLC1 ENSG00000232786 CCDC177 UBE4A AK6P2 ENSG00000213078 NOL11P1 RASA2-IT1 RNA5SP21 PAAF1 PCCB LINC01555
DRC4 SMYD4 MIR3164 MIR6507 ENSG00000255331 AL731533.1 ENSG00000249140 CCNT1 PRICKLE2 HAVCR1P1 AC112236.2 PLEKHB2P1 RND1 RPL12P3 AZI2 AL049651.2 SAFB NQO2-AS1 ADPGK-AS1 RNU6-920P PPP1R14B-AS1 DDC LOC128071543 MTCO2P22 ENSG00000239941
ANAPC4 AL031598.1 ENSG00000258752 ENSG00000260650 AC034102.7 ZNF319 DKC1 LSG1 RPL17P18 EFR3A AC123786.1 ENSG00000264324 AL121910.1 SRSF5 OR10G7 NGF-AS1 SHISA7 RPL19P13 SCUBE2 AC007655.1 HOXB13 PRRT1 AC009812.3 SLC4A3 ENSG00000229107
ENSG00000168129 ENSG00000231086 ENSG00000238199 LMX1B NCLN PROK2 AC090398.1 ENSG00000250214 RNU6-1337P LINC01091 C9orf152 XKR7 ENSG00000256167 AL034428.1 KRTAP5-11 NOP14 EFCAB6 ANKS1A MIR3182 ENSG00000283479 AC083836.1 ENSG00000259404 ENSG00000263370 KLHL2 BNIP3P15
SNORD19C GCNT2 AC022395.1 TRAJ49 MPC1L AC091179.1 AC087222.1 C2CD4A OR1F1 ANKRD26P4 CIMIP6 ENSG00000231612 CROCCP2 LOC124900443 OR2A25 PERM1 ENSG00000258513 AC092687.3 KIAA1191 TRGV1 ENSG00000234607 RHOV EYS ENSG00000219993 LOC100422300
SLC4A11 ENSG00000259160 IL6ST-DT LINC02248 POLR2I MIR3162 LINC01375 LOC105372069 PHACTR3 AQR RCBTB1 PLXNB3 RN7SL122P AC092338.1 SACK1D LINC01554 LGALS14 ENSG00000271784 PRSS33 DMRTB1 ENSG00000225360 ENSG00000200741 CDR2 TBCK KHDRBS2
ENSG00000233246 GNL1 PDGFRB LINC02632 PPP6C FAM89A AC009803.3 SULT4A1 SNORA50B LINC01999 FIRRM ENSG00000224331 MT-TQ ATP5MC2 MTND4P35 MIR3150A ENSG00000254380 SP3 ENSG00000249942 PIK3CD-AS1 AC046195.2 ENSG00000281269 SMASR ENSG00000252291 ENSG00000256262
CYP4A22 MIR1185-2 MIR382 RN7SL336P MCM8 ENSG00000240489 VWA3A RNU6-395P SPATA31D1 AC233309.1 PRDM1 AC114939.1 CD63-AS1 KRT18P5 NPC1 MIR145 AC018832.1 PIP4P2 MIR548X2 WDR83 OR5M8 OR5K4 ENSG00000232057 ENSG00000239265 ATP9A
WDR81 AL161909.2 LINC00336 AC008440.3 ENSG00000224416 FADS3 ENSG00000280162 PPDPF AC092813.2 P2RX6 FAM174C ENSG00000231310 LINC02166 UGT1A7 AC130415.1 ZNF252P-AS1 ENSG00000229237 MIR567 GABARAP ENSG00000278072 OR4D6 TESPA1 MIR4661 VPS4A SNORA1B
LOC105376034 ENSG00000224092 TBC1D17 CLLU1-AS1 UBE2R2 NFE2L2 SYNGAP1 ENSG00000256847 ENSG00000283189 IWS1 GJD4 OR4N5 ADAT1 AC103993.1 LACTB RNA5SP24 ENSG00000232702 AL359771.1 ENSG00000188459 ENSG00000270234 AC005759.1 AF274854.1 MINDY2-DT GNG3 NLRP4
MIR4776-2 OMD ENSG00000270713 LOC100533708 ENSG00000278896 CEBPA-DT MIR6081 MTCYBP22 MRPL53 MAS1LP1 GFRA2 LOC124901196 ENSG00000231726 ENSG00000260836 ENSG00000271377 ENSG00000272389 ENSG00000264040 ATCAY MIR601 AC092652.2 ENSG00000257883 AC011899.3 ENSG00000258622 AC090227.3 ENSG00000237402
CT45A1 ENSG00000279708 MS4A10 TRAV35 RNU6-1006P Z93403.1 NR3C1 RN7SL47P LRRN4 RNU6-859P ENSG00000224632 KLHL33 RN7SL104P LOC107986163 ENSG00000263154 AC006482.1 LOC105370906 RPL5P28 GZMK LOC100533727 GAD2 TRBV6-3 AC011586.1 DCAF13P1 DAW1
ENSG00000224302 AL583810.1 ENSG00000235120 RRAGC-DT TNS3 ENSG00000218561 PLAAT1 AC007292.3 AC073218.1 OXCT2 GPD2 OCM2 LINC01497 ARL2 BTLA GLUD2 GPATCH2 PHAF1 C17orf58 RNF122 MME ENSG00000278876 AL355578.1 AC078814.1 KCP
MTCO3P12 ARPC4 ENSG00000235811 ENSG00000224001 C1orf122 RNU1-96P CDC42EP2 ENSG00000267456 RNU1-44P RNU6-270P AC016903.1 RNU6-87P EMG1 ENSG00000253481 AC091820.2 LOC105372753 ENSG00000283653 AP000692.1 MED15P5 CLEC3A ENSG00000279525 COMMD2 ENSG00000241334 AC027373.1 PRPSAP1
IGKJ5 ENSG00000237669 ENSG00000235912 IGHV3-20 AC002128.1 ITGAEP1 AC020651.1 ENSG00000238143 ENSG00000234489 ZNF605 MIR410 RN7SL543P MINDY1 BX088723.1 AJ239328.1 USP17L24 SV2B TMOD1 SNORA38 AL354919.1 ENSG00000278914 NPM3 ENSG00000279093 DOK4 TGFB1I1
IFT52 LOC124900320 LOC392145 RNU6-844P MIR499A ENSG00000220908 RNU4-42P KCNJ13 EIF5AP2 PSPH TFPT AC004253.1 ENSG00000271666 PSMC6 ENSG00000279602 RNU6-460P LOC101928188 BIN2 CARM1 ENSG00000228667 RNU4-89P ENSG00000267740 ENSG00000225369 TCEA3 PGGT1B
MIR4477B GLI2 TRADD TTC28 RPGRIP1L AC093083.1 FBXO3 RPSAP24 SNHG29 ZNF862 ENSG00000270858 ENSG00000227376 FBXL17 MIR6794 ENSG00000248591 LY6S-AS1 AC133961.1 RPL10P7 MGAT5 ENSG00000231137 GNRHR2 AL121839.2 SLC35G5 AC005696.1 RPL26
NODAL HSPA2 SNORD42A IL32 NDUFA12 CXXC5 DHX40 OR10V2P COX7A2L MAOB TEAD1 LINC00391 TCTN1 RAPGEF5 ZDHHC4 MIR377 MBTD1 LOC124903629 AC074194.1 KIDINS220 ENSG00000236060 ENSG00000237053 IFT27 ENSG00000239408 LOC105369908
LOC339666 CCDC102B ENSG00000241993 AL513218.1 ASRGL1 ENSG00000254800 SLC47A1P1 UBE2A MIR3691 AC073957.2 ENSG00000250921 RNU6-462P ENSG00000251461 AC107241.1 ENSG00000237863 AC090617.3 IRF8 ENSG00000226822 ENSG00000253346 MAGEA1 ENSG00000248343 OR7E36P SUN1 ART2BP TNKS
CCDC43 ESCO1 SNAP25-AS1 TFF1 ENSG00000272160 VPS45 AC087388.1 BBS2 KRT224P TPRX1 PKD1P3 ENSG00000257900 SNORD13D RAB17 ENSG00000250129 ENSG00000280132 MIR3129 AC073326.1 LOC124903031 ENSG00000225949 AC016586.1 GAPDHP49 AC004754.1 PTGR2 ADAMTS13
ENSG00000233526 PRSS41 ENSG00000146521 RPSAP33 ENSG00000233278 ENSG00000276494 ENSG00000271511 ENSG00000271525 ENSG00000234457 RN7SL647P A2MP1 FAM24B ENSG00000256073 ENSG00000274230 AC022165.1 AC027601.4 AC010422.4 ERCC6L2 WEE2-AS1 RN7SL381P MCCD1 ENSG00000259380 MYNN TRBV20OR9-2 GRIN2C
TUBB1 ENSG00000226977 ENSG00000181355 AC105290.1 ENSG00000244142 RNU6-157P OAS3 PPP3CC KRT18P31 MIR1268B RNU6-1273P ENSG00000231856 MTCO1P31 OR8K3 SNRNP25 XRCC6 MIR370 ENSG00000257287 RARRES2P9 AC079910.1 MIR7850 RPS10P24 ENSG00000254988 RPS26P45 ENSG00000251308
ENSG00000258476 CALML6 RNU6-86P ENSG00000277496 RNA5SP531 MTND2P30 H3P18 ENSG00000225710 AP001893.3 ENSG00000255551 OR5BC1P UQCC2 TPM1 GDF9 RPSAP11 UEVLD KRT8P22 RNU6-1187P PKN1 NDUFB5 HRG ENSG00000216802 SMARCE1P3 FAM86JP ENSG00000280311
ENSG00000251234 RPL32P19 RNF24 TUBB8P7 RN7SKP248 POP1 RNU6-262P FCER1A AC092802.2 VPS28 AL133247.1 ZNF282 HS6ST2 RNU6-1209P COX20 LOC127814295 PIK3AP1 RN7SL258P AC002551.1 TAF4 PSTPIP2 AL139161.1 BHLHE40-AS1 FAM215A AL513128.1
ENSG00000279314 ENSG00000221562 LHFPL4 AL034548.1 HTR5A RNU6-366P LOC124900311 LOC100129527 RNU6-1300P RPS7P10 LHX5 LOC124900235 MAP1A RPL39 TFAP2A ILF3-DT AC007250.1 AC020917.2 KLRF2 ENSG00000248692 MIR7973-1 NPEPPS PKDREJ ENSG00000227097 COCH
PTBP2 STRIP1 Z98941.1 MIR942 CPEB1-AS1 LINC02579 GRIA1 ENSG00000254063 SNORD36C LOC105376060 RPL21P28 RNF151 GGTA2P ERI1 ENSG00000237747 LINC02631 ENSG00000266448 NR4A3 TAF1A-AS1 ENSG00000226085 ENSG00000278962 DCLRE1A CYP4F8 LOC124900406 GET4
LOC100533629 ENSG00000258148 ENSG00000253798 STK32C ARIH2 GARIN3P1 ENSG00000272166 C1GALT1C1 LOC100533736 AL356441.1 ENSG00000249278 IFRD1 AC020658.5 PPEF2 ENSG00000258197 FAM221B MIR93 AL596451.1 TUBB6P1 ENSG00000249425 OR10G6 AFM AL136221.1 TUBB8P6 AL157786.1
PCYOX1 LINC01126 ENSG00000281348 AL035425.2 ENSG00000266079 ENSG00000280420 LOC317727 ENSG00000242925 ENSG00000231102 AC125611.3 LOC124904640 ENSG00000270435 GTF3C6P1 MB21D2 IGHD RPS15P1 ENSG00000283577 ENSG00000249522 CLSPN-AS1 AL359195.1 ENSG00000224427 AL583722.4 AC009812.1 RAB4A DNAJC7
AL732314.6 ADAMTS7P1 RNU6-1164P AC092725.1 H2BC27P ENSG00000224563 AL121985.1 LOC101928016 RABL6 ENSG00000271027 AC110285.6 SVEP1 SLC22A14 AC010205.1 PRELP USE1 NTAN1P3 AF235103.1 ENSG00000255507 Z98749.1 LOC124900421 DGCR6L TRAPPC1 MIEF2 PRPF38AP2
ZNF106 ENSG00000238259 ACIN1 MIR2052HG ENSG00000267799 AL596442.2 CCNJ SNORD63B ENSG00000280561 LUC7L AC096669.1 OR5AU1 SMG7-AS1 ENSG00000257920 ENSG00000280408 ST6GALNAC5 TMEM174 ENSG00000279029 SFSWAP SNORA70H AC010913.1 TCAIM RN7SL470P TLE2 PDLIM5
SNORA36A ENSG00000231417 ENSG00000269787 TRAJ9 AC011990.1 KRTAP12-5P HSP90AA6P OR4C10P ZNF556 FAR2 PCNAP4 TSR1 AC091962.1 AC004241.2 RN7SKP97 RN7SL88P ENSG00000225446 LOC124900891 KIAA0753 ENSG00000233850 LINC02864 MYCBPAP CLDN25 ENSG00000279703 AKR1D1
LINC02307 ENSG00000187481 SNTB1 LOC124903808 RNU6-722P ENSG00000263326 RNU2-13P THUMPD3-AS1 AMBRA1 CORO7 MAD2L1BP OR5AO1P ENSG00000254453 ZFP14 MEAF6 CDS2 VIT AKR1C6P RRAGD MIR7153 ENSG00000233806 ENSG00000279409 AC013727.1 RPS2P4 MCM3AP
ENSG00000279644 FN3KRP LINC01756 RNU6-490P RNU6-598P TMEM265 AL359094.2 ZFP57 ELAC2 BABAM2 MIA3 LOC645266 ENSG00000249557 LRRC3B CEL FAM228B RNU6-837P TROAP-AS1 ENSG00000226756 ASPG ENSG00000255085 RPSAP2 SPC25 ENSG00000236834 MIR4641
ENSG00000254314 OXER1 TBC1D8B KERA OR11A1 PIGPP4 VNN2 SNORD116-8 PGLYRP4 AC022634.2 ENSG00000232750 ENSG00000253318 RNU6-635P DHX38 AC012170.3 TUBG1 CELF2 TPP1 CA6 ENSG00000224834 GNRH1 AL391869.1 ENSG00000275033 MAGEA12 TPD52
RNU6-1019P IFT70B SNORD116-17 MNT ENSG00000238215 AC010336.3 ENSG00000236818 ENSG00000220157 SSR4 AL137796.1 BCORL1 RNU6-1242P SERINC4 MIR7515 YAE1 STK17A ZNNT1 RN7SL153P ENSG00000262681 CCNB3P1 AL139123.1 CYP2B7P ENSG00000226652 FAM53B-AS1 SSBP4
ENSG00000235253 LUZP2 YTHDF1 ENSG00000234272 ENSG00000267647 SCARF2 DPY19L1 ATP23 SLC18A2-AS1 SCN4A ENSG00000179082 LOC100294713 SLCO3A1 RNU6-392P ITGAE ENSG00000263435 TRAFD1 MED11 LTO1 AC084365.1 SYNPO2L-AS1 CXADR AC007620.2 ENSG00000226900 ENSG00000240180
MIR4533 ENSG00000226658 MPP2 ENSG00000275905 RNA5SP530 TMEM219 RN7SL646P RPL31P13 LINC02259 AL591503.1 PKD1 RN7SL419P TMX2 ENSG00000237227 LRRC74B OR2A4 AC115099.1 IL12A SDF2 PZP C7orf33 RN7SL156P CLN6 SELE FFAR1
DQX1 ZNF84-DT ZNF718 RNU6-1069P ENSG00000273484 ENSG00000206145 CKB B4GALT4-AS1 RPS16P4 IL9RP4 DSN1 AC010761.2 RPL36 KRT24 OR1L3 RFPL3 AP003469.3 LRCOL1 ENSG00000187536 ENSG00000250076 ENSG00000267113 XXYLT1 RPL21P109 TBL2 UMODL1-AS1
RNU1-19P SNORA74B AC133528.1 C16orf95 MICAL1 ENSG00000273129 MTCO1P15 ENSG00000224786 COX10 APOL1 ENSG00000223890 RNASEK ENSG00000223620 GPS2P2 DCTN6 HSD17B3 ATP11B ENSG00000227181 AL121748.1 ENSG00000244668 SNORA70J RBM15 ENSG00000228711 ENSG00000145835 ENSG00000273570
CADM4 MED12L LINC01133 TACC2 PDILT ENSG00000276667 TRAJ27 CEP57 SERPINB1 ENSG00000225282 WNT3A ENSG00000233328 AC004067.1 AC040169.3 LOC101929104 CSNK1D MTHFD1P1 IGHV1-17 MSI2 ENSG00000232406 LINC00624 TP73 OPLAH ENSG00000231276 LINC00487
RNA5SP419 GPR132 C7 LOC107984010 AC124276.1 MIR941-3 AC026341.1 CDHR2 CEACAM16-AS1 ENSG00000216475 ENSG00000267609 AC108727.2 SNORA74C-2 PTPN11 AC010267.1 C6orf132 ENSG00000267402 AC117373.1 ISCU ENSG00000282697 POLG-DT ENSG00000258392 AC068058.1 SLEAR APEX1
LINC02615 OR6N1 ENSG00000267745 GTSF1 MIR1289-1 AARS2 RNU6-274P AL139412.1 ENSG00000226510 MIR548AA1 NECAB1 AC093278.2 ENSG00000255726 LINC02471 AC233702.5 ENSG00000279825 N4BP2 ATIC ENSG00000256861 WDR6 ZNRD2 LOC102724551 SPECC1L-ADORA2A RBP3 SLC6A4
GALNT16 PEAR1 HCCAT5 LOC124900481 AC087741.2 ENSG00000280023 ADGRB1 LINC03143 MIR548AX HIRIP3 ENSG00000279066 Z92544.2 LINC02424 GP6 ENSG00000219190 AL354892.1 SLC48A1 AC009113.2 GFI1 GIMAP3P FBXO7 LOC105370489 GGH ENSG00000279798 MAML2
ENSG00000279197 ENSG00000257228 SF3B4 CASR HOXA7 ABCC5 PRTG PNMT AC138932.5 AGMO AC100827.3 ENSG00000249333 CARS2 AC015468.3 CCNYL7 AL596244.1 SLC66A3 NAV2-AS4 RPS27AP3 ENSG00000268804 CPNE1 ENSG00000279372 RNU6-824P ENSG00000279163 LOC124905150
SETD4 ENSG00000260702 CHRD CRB2 DUXA ZNF415P1 SAMD10 AC010168.2 ENSG00000217488 ENSG00000235371 CDH10 CNGB1 AC008667.1 FJX1 AC017071.1 AL512357.1 CATSPERZ PPIAP28 DKK4 SCARNA18 MIR548XHG CCR1 NDUFB8P2 RPS6P21 AP005136.3
FAM242A AC093585.1 AL390816.1 UPK3B ENSG00000224981 SEC14L2 LINC02059 CCDC28B RNA5SP336 BDKRB2 ENSG00000262400 DCTN5 ENSG00000213650 FTL ENSG00000276528 RNU6ATAC9P BEND3 AC026367.2 GFAP PRR30 TUNAR ENSG00000198580 LOC124905012 CEBPD ENSG00000265428
AC018761.2 ENSG00000261220 ENSG00000233098 NUGGC ZSCAN18 MIR548Y ENSG00000196605 ALDOB ZNF462 ENSG00000189089 LDLRAP1 ENSG00000242156 MAGIX ENTREP1 TMEM270 AL356652.1 NBDY LINC02682 RNU6-1240P ENSG00000237494 RPL21P31 RN7SL775P SLC25A13 ZNF304 FGD5P1
LOC124900437 NEDD4L ARHGAP18 MLLT10 ENSG00000270915 ASPM TAS2R20 CLXN RNU2-52P LINC00365 ENSG00000212555 DDX55 ENSG00000254255 BIK MUC20 ENSG00000270912 AC243773.2 RPS15AP22 MIR4288 SLC28A2 CNGA1 ATL1 ANKAR ENSG00000224238 ENSG00000259589
ENSG00000270236 MTCO2P23 FTLP12 MIR6839 AP000897.1 ARHGEF3 ENSG00000260729 PCDH18 LINC01352 ARFIP2 SLC6A6 RSRP1 ENSG00000257558 GPC1 RPS20P29 AC020743.2 SAP30BP-AS1 ENSG00000258503 ENSG00000259562 CNGB3 IL3 ENSG00000260113 SPRR2A HSPB8-AS1 TRO
LOC124900402 ENSG00000259657 AC074389.3 GRB7 RPL32P35 COA6 RLIMP2 CWF19L1 AC090587.2 MRGPRG LOC107985028 ENSG00000267398 TRERF1 TXNL4B RPL23AP92 MTND6P33 LOC105376350 ENSG00000249338 ENSG00000283623 ENSG00000204365 PNPLA8 RPL21P45 BAIAP2L1 LINC00692 RNA5SP450
AC008686.1 H3P19 TFCP2L1 SLC36A4 TYMS AC015845.2 ENSG00000235677 ARSG KPNA3 SUCO GJB6 AC034223.1 FAM178B CSTBP1 ADAD2-AS1 RDH13 ZNF440 ENSG00000235361 KRT23 CLMN SH3GLB1 ENSG00000219807 ENSG00000234502 AC119800.1 NDUFS5P2
ENSG00000225625 CCDC182 LINC02043 MTATP6P1 ZNF70 EPPIN-WFDC6 MBD5 ACVR1B OR7E116P ENSG00000232218 LOC339298 LINC02903 RNU6-246P AL512598.1 ENSG00000235121 CER1 RB1 ENSG00000278543 RNU7-88P AC025278.1 RPL3P7 ZW10 POLR3E LOC124900542 SRL
KRTAP10-9 RPS3A HEBP2P1 IFI27 HLA-DRB1 PRR13 ENSG00000266899 IGKC ENSG00000279972 AIMP1P1 ENSG00000280450 RASIP1 RSPH9 SLC9A2 RN7SL733P ENSG00000214322 BTK ENSG00000234813 ENSG00000235910 RNU6-984P TCF4-AS1 RN7SKP193 ENSG00000254610 IGHVIII-26-1 ENSG00000233943
H2ACP1 EVX1-AS RPS29P33 ENSG00000226420 AP001972.4 AC068051.1 COP1P1 LOC124903255 MIR4266 FAM99B SYT13 USP25 AC099684.3 EYA1 HEMK2 LINC02501 LINC02944 AC008429.3 VPS13A-AS1 SPACA6 ENSG00000254163 NPAP1P6 ZMYM5 NMI RNU6-342P
DDC-AS1 IGDCC4 CARNS1 LINC01176 DEF8 MIR6086 DNAJB13 TMEM145 AC006065.4 TINAG RNU4ATAC2P LOC124904890 AC097372.1 DRC5 ATP5MC1 ENSG00000251062 ENSG00000279929 AC011287.1 ITGA6 LINC02983 AL021878.2 C3orf36 ENSG00000254427 AC009852.1 LOC107984807
AC097480.1 LOC101929577 MFAP3 MAGI2-AS3 AC011511.3 NPIPB14P ENSG00000214815 MIR1-1HG ENSG00000251342 BASP1-AS1 AQP4-AS1 USP28 RFK LARGE2 DEDD2 ZNF789 TAS2R6P HEATR5A-DT ENSG00000232096 ENSG00000227382 CACNA1A NOX4 RBMXL1 ANKRD33BP1 OSTC
RNA5SP25 AL591721.1 SEC23A AKIP1 ENSG00000259452 RNA5SP536 PVR PGS1 ENSG00000262759 ENSG00000249960 AC067751.1 MIR99B MAX-AS1 LOC105377858 CCDC86P2 KCNN2 ENSG00000280129 AL160313.1 ENSG00000273356 MIR1244-4 WAPL-DT MRAP ENSG00000266227 MIR4453HG KC877982.1
ENSG00000255207 ENSG00000234008 ENSG00000275206 ENSG00000273249 NACA2 TAGLN2 UBL5 AC092653.1 TUBA3GP ENSG00000226411 MIR378G LINC01711 ENSG00000232437 RPL11 ENSG00000213430 NR0B2 ENSG00000271400 C16orf54 PMS1 PEX5 RNU6ATAC RNU6-391P ENSG00000232706 ENSG00000203648 IL12B
IPO9-AS1 ENSG00000253217 RNU1-91P AC093503.1 ENSG00000219928 ENSG00000256725 ENSG00000278891 CEP350 ENSG00000278083 PSPC1 AP002433.1 AC087289.4 MIR4291 SULT1D1P LINC03018 ENSG00000251520 LINC00836 LMCD1 IFIT5 ENSG00000232606 NAT2 AC090236.2 CSE1L LOC124901858 ENSG00000236200
HINFP AC110760.1 ENSG00000262801 VAMP7 ENSG00000226989 BRSK1 CYP2C23P AC023158.2 LINC01730 B3GALT6 ENSG00000226881 SLC39A13-AS1 NEK8 NCOA7-AS1 ENSG00000251666 AIG1 HSPA5P1 ENSG00000219149 ENSG00000279139 ENSG00000260576 AC091053.1 ENSG00000250256 AL121580.1 RNU6-605P TRAPPC14
C1QL1 AL358472.3 RET SNORA58B ST8SIA1 PRDX5 EID2B WNT8A ADGRE5 MIR27B BSN SUGCT CUEDC2 MIR4773-2 ENSG00000271163 ENSG00000233575 NOX3 LOC124900409 ENSG00000232783 ENSG00000230459 LINC02907 TUBB7P ENSG00000266304 NANOS2 ENSG00000283312
C9orf57 BUD13 ENSG00000258982 ENSG00000218198 PARP14 RNVU1-21 ONECUT1 MIR592 CDK11B ENSG00000219870 ENSG00000271195 MSANTD2-AS1 TRAPPC8 SAILR IKBKE-AS1 ENSG00000235363 AC096947.1 KLK6 COX5BP8 EML6 ENSG00000279162 OR7E101P OSGIN1 TMEM191B SLIT2-IT1
C2orf69P1 FST ABL2 ENSG00000256103 AHI1 C6orf136 ENSG00000227034 RNASEH1P1 CIP2A ENSG00000219222 ABHD12B CYP1A1 ENSG00000240122 VIRMA-DT ENSG00000249435 ENSG00000229758 ANKMY1 NUDT9 FKBP2 TAGLN3 PSMB3P1 SIPA1 MOB1B AC023300.1 AP000350.6
ENSG00000233275 ENSG00000256982 AIMP2 AL356311.1 PAX7 AC138207.4 CMTR1 PPIAP67 AKT3 BRD7P5 ENSG00000267359 ENSG00000262048 SACK1A TMEM267 UBE2D1 UCA1 MIR4756 LINC00626 VN1R90P ENSG00000241350 ABLIM3 AL356133.2 LINC01704 AC004063.1 NEU2
RN7SKP29 OPN1SW ENSG00000234961 USP24 KRT18 RPS8P8 RNU6-257P ETS1 BAMBI ENSG00000237418 ENSG00000248227 AC009055.2 PPM1K ENSG00000226549 SELENBP1 ENSG00000176289 SSBP3-AS1 LINC02210 ZNF566-AS1 ENSG00000259531 PROX1 CDK5P1 NUBP2 ENSG00000258359 MMP21
ENSG00000276460 ENSG00000228848 DYNC2I2 RIMS1 C16orf46 AC008897.2 LOC124900285 ENSG00000259315 MIR6823 ENSG00000257503 RBFA ENSG00000271426 EVA1CP6 ENSG00000177776 ENSG00000273244 SULT1C2P2 AC002044.1 AC005837.4 CFAP61 AP4E1 ENSG00000255679 TMSB4XP4 ADGRE2 ENSG00000279852 ENSG00000278898
P2RY2 RPL7AP13 TAS2R43 SNORD67 AC116903.1 MIR486-1 AC005277.2 LPIN1 RPL23AP91 CEBPZOS DYSF ENSG00000270623 ABCA2 CASP8AP2 KCNJ4 LOC646548 CST12P AL353803.5 ENSG00000235763 PYROXD2 ENSG00000234192 CIBAR1-DT LEMD3 CTSK ENSG00000122872
LOC124902542 ENSG00000271949 AL096803.4 APOB RPS6P25 RAET1L PIGG LINC02504 AC007228.1 SNX32 ENSG00000272916 PDX1 AC022079.1 ENSG00000281039 SNORD73B CCDC28A PRR29-AS1 ENSG00000279660 URI1 ENC1 AC092818.1 PSMB1 ENSG00000258125 ABCG2 ENSG00000216723
CFAP70 TPX2 RXYLT1 RPL23AP8 MIR4254 AL109936.2 AL355483.1 MAPRE2 OR7E155P RN7SKP147 GAD1 ENSG00000266188 CFAP95-DT DSCAML1 ENSG00000106540 ENSG00000271608 CD84 AC044873.1 RNU6-1044P ENSG00000256646 AP003128.1 TIMP3 RETREG1 AC015727.1 UGT2B15
